positive regulation of coagulation
Mus musculus, Gene Ontology annotations

Any process that activates or increases the frequency, rate or extent of coagulation.

Identifier: GO:0050820
Synonyms: positive regulation of clotting; up regulation of coagulation; up-regulation of coagulation; upregulation of coagulation
Parent terms: is a regulation of coagulation; is a positive regulation of multicellular organismal process
Regulates: positively regulates coagulation
Child terms with annotated genes: positive regulation of blood coagulation (26)
Aspect: biological process
Evidence codes: IBA biological aspect of ancestor; IEA electronic annotation; IMP mutant phenotype; ISO sequence orthology

Genes annotated directly (7):
- Angpt1 (angiopoietin 1): involved in, IEA; ISO
- Angpt2 (angiopoietin 2): involved in, IEA; ISO
- Psen1 (presenilin 1): acts upstream of or within, IMP PMID:12646573 | involved in, IEA
- Psen2 (presenilin 2): acts upstream of or within, IMP PMID:12646573 | involved in, IEA
- Serpine1 (serine (or cysteine) peptidase inhibitor, clade E, member 1): involved in, IBA; ISO
- Serpinf2 (serine (or cysteine) peptidase inhibitor, clade F, member 2): involved in, IBA
- Vkorc1 (vitamin K epoxide reductase complex, subunit 1): acts upstream of or within, IMP PMID:15879509

Further genes annotated to more specific terms (24):
- Ano6 (anoctamin 6)
- Apoh (apolipoprotein H)
- Cd36 (CD36 molecule)
- Cpb2 (carboxypeptidase B2)
- Emilin2 (elastin microfibril interfacer 2)
- Enpp4 (ectonucleotide pyrophosphatase/phosphodiesterase 4)
- F12 (coagulation factor XII (Hageman factor))
- F2 (coagulation factor II)
- F2r (coagulation factor II thrombin receptor)
- F3 (coagulation factor III, tissue factor)
- F7 (coagulation factor VII)
- Hpse (heparanase)
- Hrg (histidine-rich glycoprotein)
- Nfe2l2 (nuclear factor, erythroid derived 2, like 2)
- Plat (plasminogen activator, tissue)
- Plau (plasminogen activator, urokinase)
- Plg (plasminogen)
- Prdx2 (peroxiredoxin 2)
- S100a9 (S100 calcium binding protein A9 (calgranulin B))
- St3gal4 (ST3 beta-galactoside alpha-2,3-sialyltransferase 4)
- Tbxa2r (thromboxane A2 receptor)
- Thbs1 (thrombospondin 1)
- Vtn (vitronectin)
- Vwf (Von Willebrand factor)
